Organism: Mus musculus
Source: miEAA, NPInter mature

microRNAs (16):
mmu-miR-6369, mmu-miR-26a-5p, mmu-miR-485-3p, mmu-miR-6361, mmu-miR-692, mmu-miR-539-3p, mmu-miR-1962, mmu-miR-93-3p, mmu-miR-5124b, mmu-miR-219a-5p, mmu-miR-346-5p, mmu-miR-26b-3p, mmu-miR-1933-3p, mmu-miR-24-1-5p, mmu-miR-6410, mmu-miR-6413

microRNA set: Ttc9c
